Disease: lipid metabolism disorder
Species: Saccharomyces cerevisiae S288C
Database: Alliance of Genome Resources disease annotations
Description: An inherited metabolic disorder that involves the creation and degradation of lipids.
Identifier: DOID:3146
Synonyms: fatty acid metabolism disorder; lipid metabolism disorders; lipid metabolism, inborn error; lipid metabolism, inborn errors
Parent terms: is a disease of metabolism; is a inherited metabolic disorder
Child terms with annotated genes: Barth syndrome (3); peroxisomal acyl-CoA oxidase deficiency (1); carnitine palmitoyltransferase II deficiency (1); multiple congenital anomalies-hypotonia-seizures syndrome (4); carnitine-acylcarnitine translocase deficiency (1); CK syndrome (1); Refsum disease (1); familial hyperlipidemia (47); hypolipoproteinemia (5); steroid inherited metabolic disorder (15); lipomatosis (5); lipodystrophy (14); Dyslipidemias (48); Glycosylphosphatidylinositol Deficiency (10); lipid storage disease (112)
Evidence codes: IEA electronic annotation; ISS sequence or structural similarity

Associated genes (16):
- ACC1 (acetyl-CoA carboxylase ACC1): implicated via orthology, IEA based on ACACA (Hsa)
- CRC1 (carnitine:acyl carnitine antiporter): implicated, ISS based on SLC25A20 (Hsa) PMID:11162577
- ERG12 (mevalonate kinase): implicated via orthology, IEA based on MVK (Hsa)
- FOX2 (bifunctional hydroxyacyl-CoA dehydrogenase/enoyl-CoA hydratase FOX2): implicated, ISS based on HSD17B4 (Hsa) PMID:23308274
- GPD1 (glycerol-3-phosphate dehydrogenase (NAD(+)) GPD1): implicated via orthology, IEA based on GPD1 (Hsa)
- GPD2 (glycerol-3-phosphate dehydrogenase (NAD(+)) GPD2): implicated via orthology, IEA based on GPD1 (Hsa)
- HFA1 (acetyl-CoA carboxylase HFA1): implicated via orthology, IEA based on ACACA (Hsa)
- MET12 (methylenetetrahydrofolate reductase (NAD(P)H) MET12): implicated via orthology, IEA based on mthf-1 (Cel)
- MET13 (methylenetetrahydrofolate reductase (NAD(P)H) MET13): implicated via orthology, IEA based on mthf-1 (Cel)
- PAH1 (phosphatidate phosphatase PAH1): implicated, ISS based on LPIN1 (Hsa) PMID:25475986
- QNS1 (glutamine-dependent NAD(+) synthetase): implicated via orthology, IEA based on NADSYN1 (Hsa)
- SAM1 (methionine adenosyltransferase SAM1): implicated via orthology, IEA based on sams-1 (Cel)
- SAM2 (methionine adenosyltransferase SAM2): implicated via orthology, IEA based on sams-1 (Cel)
- SCS3 (fatty acyl-CoA diphosphatase): implicated via orthology, IEA based on Fitm (Dme)
- YAT1 (carnitine O-acetyltransferase YAT1): implicated via orthology, IEA based on CPT2 (Hsa)
- YFT2 (Yft2p): implicated via orthology, IEA based on Fitm (Dme)

Further genes annotated to more specific terms (171):
AAH1, ACT1, ADD66, ADO1, AIM14, ALD2, ALD3, ALD4, ALD5, ALD6, ALT1, ALT2, ALY1, ALY2, ARG3, ARV1, ATG12, ATG5, ATG7, ATP1, BPT1, CDC19, CDC42, CLD1, CPA2,
CSR2, CTA1, CTS2, CTT1, DAP1, DGA1, ECM14, ECM18, ECM21, ECM38, EMI2, ERG11, ERG26, ERG27, ERG3, FAA1, FAA4, FAT1, FIS1, FPR1, FRE5, FRE8, FZO1, GCY1, GEF1,
GFA1, GLK1, GLR1, GPI1, GPI10, GPI16, GPI17, GPI18, GPI19, GPI2, GRE3, GUT1, GWT1, HEM3, HFD1, HMG1, HMG2, HMS1, HOG1, HSP60, HST1, HST2, HXK1, HXK2, ICT1,
IFA38, IRC24, IZH1, IZH3, KAR2, LAG1, LDB19, LRO1, LTP1, MCD4, MGM1, MHT1, MRS2, MYO2, MYO4, NCP1, NCR1, NPC2, NRE1, NSG1, NSG2, OCT1, OLE1, OPI3, PCT1,
PEP4, PER1, PEX7, PHO8, PKC1, POL2, POX1, PPN1, PRB1, PRE2, PRE3, PRE4, PUP1, PXA1, PYK2, RAD6, RIA1, RIM8, ROD1, ROG3, RPN8, RPS12, RRT12, RSC6, SAM50,
SAR1, SCH9, SDO1, SEI1, SIF2, SIR2, SLC1, SNF12, SOD1, SOD2, SPT14, STE23, STE24, STE4, STE6, TAZ1, TEP1, TGL1, TIF6, TOR1, TOR2, TRE1, TRX1, TRX2, TRX3,
TYE7, UBR1, UBR2, UMP1, VMA6, VPS30, YBR053C, YCF1, YCR023C, YDC1, YHC3, YJR096W, YMR084W, YMR085W, YNR064C, YOL075C, YPC1, YPK9, YPR1, YSP3, ZWF1
